Relations of Homo sapiens LOXL4 in MSigDB transcription factor motif sets, through Pathway Commons

LOXL4 has its expression controlled by ELK1; ESR1; JUN; MAFG; MEF2A; MYOG; NFE2L2; NHLH1; PPARA; REPIN1; SOX9; SP1; TCF3; TFAP2A; TFAP4; UBP1; ZEB1.